# GOBP_RENAL_FILTRATION

Organism: Homo sapiens
Source: MSigDB 2026.2.Hs, GO biological process

renal filtration

Members (26):
CD34 CYBA EDN1 EDNRA EMP2 F2R F2RL1 GAS6 GJA5 IGHA1 IGHA2 IGKV3-20 ITGA3 JCHAIN KIRREL1 MCAM MYO1E NPHS2 PDGFB PPP3CA PTPRO SULF1 SULF2 TBC1D8B TMEM63C
XPNPEP3

Exact source: GO:0097205
